Set: PMC5677954-41536 2017 9 MOESM2 ESM.csv--TFAP2A TFAP2A
Species: Homo sapiens
Database: Enrichr library Rummagene transcription factors
Study: PMC5677954
Set type: gene sets mined from supplementary tables of open-access papers
Resource: https://rummagene.com/

Genes (42):
- HSD17B4 (hydroxysteroid 17-beta dehydrogenase 4)
- EZR (ezrin)
- CAPN2 (calpain 2)
- LMX1B (LIM homeobox transcription factor 1 beta)
- ETV1 (ETS variant transcription factor 1)
- F7 (coagulation factor VII)
- ANGPT2 (angiopoietin 2)
- RACK1 (receptor for activated C kinase 1)
- HAND1 (heart and neural crest derivatives expressed 1)
- IL1R1 (interleukin 1 receptor type 1)
- ERBB3 (erb-b2 receptor tyrosine kinase 3)
- ITGB1BP1 (integrin subunit beta 1 binding protein 1)
- IFNGR1 (interferon gamma receptor 1)
- DMD (dystrophin)
- ENPP2 (ectonucleotide pyrophosphatase/phosphodiesterase 2)
- TIMP2 (TIMP metallopeptidase inhibitor 2)
- VWF (von Willebrand factor)
- TUBB1 (tubulin beta 1 class VI)
- CYP51A1 (cytochrome P450 family 51 subfamily A member 1)
- PXN (paxillin)
- CSF3R (colony stimulating factor 3 receptor)
- ANGPT1 (angiopoietin 1)
- ZFP36 (ZFP36 zinc finger CCCH-type)
- GNA12 (G protein subunit alpha 12)
- TGFB3 (transforming growth factor beta 3)
- COL7A1 (collagen type VII alpha 1 chain)
- CCL17 (C-C motif chemokine ligand 17)
- EHD1 (EH domain containing 1)
- HMGB1 (high mobility group box 1)
- BCR (BCR activator of RhoGEF and GTPase)
- LRP1 (LDL receptor related protein 1)
- BIRC8 (baculoviral IAP repeat containing 8)
- XIAP (X-linked inhibitor of apoptosis)
- CSF3 (colony stimulating factor 3)
- COL11A1 (collagen type XI alpha 1 chain)
- CREBBP (CREB binding lysine acetyltransferase)
- DNM2 (dynamin 2)
- ZYX (zyxin)
- KIT (KIT proto-oncogene, receptor tyrosine kinase)
- IL16 (interleukin 16)
- IL17F (interleukin 17F)
- THBS1 (thrombospondin 1)
